Organism: Homo sapiens
Source: ChEA3 tissue library, retina
Content: genes co-expressed with the factor in samples of this tissue

Co-expressed genes (300):
TCP11L1, PRKDC, ASCC3, HEATR1, MOB1A, FOXK1, DNAJC13, WDR36, MTR, BCL10, LARP4B, NBEAL1, RP11-384A12.1, SPDYE6, G3BP1, HNRNPA1P49, AP000769.1, SLC25A51, TRIO, NOL9, SETX, TRRAP, MDM2, NUP153, PFN1P2,
TEAD1, CCDC18, UTP20, PRIM2, IGF2R, BROX, MPZL1, PIGCP1, SERTAD4, RP11-288H12.3, TSC22D2, TMX2P1, MRPL19, MYL6BP1, BMP2K, RNF169, PRKCI, CACYBPP3, BRCA2, ANAPC1, ROBO1, ETV3, DR1, RP11-511H9.3, ZC3HAV1,
EIF2AK2, STIL, ZC3HAV1L, RP11-330C7.3, RBM15, RPL23AP64, UBA6, RP11-397P13.6, REST, TBC1D5, THRAP3, RP11-252I14.2, RP11-397P13.7, ATAD2, HMGN1P8, SPDYE1, UBE2D3P2, TOR1AIP2, ATP13A3, POLR2D, EXO1, CENPP, MACF1, CDC42BPA, UTP25,
BMS1, ENO1P3, KIF24, TATDN2P2, RP11-635N19.2, CYCSP24, POLQ, TRIP12, PDS5A, SBNO1, NUP43, NUDT13, AHCTF1, PARP8, NUP155, CTD-2083E4.5, CHRAC1, HELLS, UGGT1, GTF2H2C, GPSM2, RP11-458D21.5, ICE1, PARP14, PTBP3,
MDN1, PPP1R26P1, ORC2, RPL23AP30, MIER1, MRE11, DCLRE1C, NBPF20, UBR4, HSPA8P15, PPP2R3A, TAF2, RNF217, NCBP1, PSME4, SUPT4H1P1, ENPP7P12, EPG5, CCNE2, CNTF, KIF14, RP1-179N16.3, RP11-443F16.1, RP11-214J9.1, AMMECR1L,
SGO1, CHRNG, FAT1, RP4-593M8.1, H2AZP4, SMC2, MKI67, RP11-5P18.1, EEA1, CTD-2566J3.2, ANKIB1, DTL, ZNF852, RPL7L1, RAD50, TMEM181, RP11-271C24.3, SRGAP2D, RP11-603K19.1, SMC5, SGPL1, NABP1, TEP1, ZMYM1, MASTL,
BICC1, COX6CP14, RPS20P4, ATP5PDP4, RP11-592P9.3, RPS15AP10, ATP6V1G1P6, AC023271.1, GCN1, NOM1, E2F2, RP11-201O14.2, TMEM65, RP11-598P20.3, TUT7, ASAP1, ANAPC10P1, ETF1P2, RPS16P5, RP11-84A14.6, MSANTD3, CDC42EP3P1, CSNK1G3, DZIP1L, OR7E126P,
WASHC4, HUS1, CRIPTOP5, EDEM1, MAPK14, SATB2, TGFBRAP1, SPDYA, OGFRL1, RP11-430L17.1, RP11-757C15.4, TPR, FBXW2, POLH, RP11-317B17.4, RAD18, SP1, STRN, ZNF8-ERVK3-1, DNAJC21, RP1-224A6.8, RP11-113D6.10, RRM2, RP11-117N2.2, LRRFIP1P1,
RP11-575G13.2, E2F3, RPL35P3, RP11-474D14.2, CCDC142, INTS7, CTD-2024I7.1, RIF1, CTB-78O21.1, CEP295NL, TASOR, RP11-212D19.5, BNIP3P42, SLC30A7, PRRC2C, AGPS, RP13-1056D16.2, FNDC3B, CPLANE1, RP11-293K19.1, RPLP1P13, ZSCAN20, WDR55, BMPR1A, AC006461.2,
RP4-744I24.4, VSIG10, ATP8B2, ROCK2, CLCC1, PABPC1, AMZ1, DYNC1H1, PHB1P5, ENAH, RP11-30L15.4, RPE, NTAN1P2, B3GALNT1P1, NFKB1, RBBP5, HASPIN, RP11-10L12.2, HMGB1P7, HMGB3P9, RP11-687F6.4, CENPF, ZNHIT6, RP11-20L24.1, KIFC1,
TCL1A, ELK4, RPS20P15, TXLNA, MBOAT1, RPL29P14, AC007279.2, ZNF367, RP1-128O3.5, RP11-452J6.2, AC016549.1, BAZ1B, RAP2B, BRIP1, TPRKBP2, RP3-522J7.5, TTF2, RP11-674I16.2, RP11-479F13.1, AC108059.4, TCEA1P4, RP11-532F6.2, RCC2, TNPO3, DOCK5,
RP11-47F1.1, CEP57L1, ZNF75BP, RPL23AP50, FANCC, CARMIL1, EIF4EBP1P1, RP11-170N16.2, AC129778.2, SPDYE2B, ERBIN, H2BC20P, PRORSD1P, NUP188, AC074375.1, RPS15AP16, RP11-161H23.10, SLC35G5, CYCSP52, RP11-611O2.3, FNIP1, YRDCP1, HMGN1P2, TAF5L, ZNF281

Transcription factor: ZBED6 (zinc finger BED-type containing 6)
